HEPATORENOCARDIAC DEGENERATIVE FIBROSIS
Homo sapiens, Rat Genome Database disease ontology annotations

This is a primarily fibrotic disease affecting the liver, kidney, and heart. Affected individuals develop degenerative hepatic fibrosis in childhood or early adulthood, with later onset of fibrocystic kidney disease and hypertrophic cardiomyopathy.

Identifier: DOID:9006301
Synonyms: HRCDF
Parent terms: is a renal fibrosis; is a liver cirrhosis; is a Cardiac Fibrosis
Evidence codes: IAGP association of genotype and phenotype

Genes annotated directly (1):
- TULP3 (TUB like protein 3): IAGP from ClinVar; IAGP from OMIM; IAGP from ClinVar PMID:25741868; 1 more
